Gene set: Alphapapillomavirus 3 regulatory protein E2 (gene: E2)
Species: Homo sapiens
Database: Enrichr library Virus-Host PPI P-HIPSTer 2020
Set type: human proteins that interact, or are predicted to interact, with a virus or viral protein
Resource: http://phipster.org/

Genes (112):
HNRNPA0, CSNK2A1, LILRB1, U2AF2, YWHAG, SRSF1, RBL1, RBM44, USP5, YWHAB, TTN, EEF1D, STAT3, BRD4, HNRNPH2, SUMO2, RBMY1E, SRSF5, VCAM1, RBM45, SP1, SREK1, PTBP1, NONO, ATM,
YWHAE, HNRNPA2B1, NUCLEOLIN, ESR1, SRSF10, CELF2, CELF6, CELF5, NOL8, RPS20, BOLL, USP39, CDK2, PTBP3, RAD23B, HNRNPA3, RBM25, EGFR, SART3, PFAS, RBMS1, HNRNPM, PTBP2, YY1, YWHAZ,
EEF2, SF3B6, CTNNB1, STAT1, EFTUD2, FN1, UPF3B, PSPC1, UPF2, NCBP1, CPEB2, APP, HNRNPA1, RB1, PCBP1, CUTA, SFN, ARHGEF4, HNRNPR, TRAF6, GRB2, SRSF9, VARS1, NPM1, RBM4,
SRSF2, HSP90AA1, RBM27, BAG3, TRIM28, RBMXL3, SRC, ELAVL1, PABPC1, SYNCRIP, LRRK2, YWHAH, TP53, SYVN1, RBM42, RPL24, BRCA1, RBM8A, EZR, HNRNPC, EP300, UBD, CELF1, B2M, TARS1,
PABPC4L, SUPT5H, GSK3B, EIF3G, YWHAQ, FHL2, LARP7, CD8A, RBL2, HNRNPDL, MSN, EEF1G
